# PhrR iModulon

Organism: Vibrio natriegens ATCC 14048
Source: iModulonDB, dataset precise104
Method: independent component analysis of an RNA expression compendium
Expression variance explained: 1.90%

Member genes:
- PN96_RS02100: LON peptidase substrate-binding domain-containing protein [Function unknown]
- PN96_RS02105: DUF4397 domain-containing protein [Carbohydrate transport and metabolism]
- PN96_RS02110: RNA polymerase sigma factor [Transcription]
- PN96_RS02115: ChrR family anti-sigma-E factor [Signal transduction mechanisms]
- PN96_RS07955: DUF3833 domain-containing protein [Function unknown]
- PN96_RS07960: chalcone isomerase family protein [Coenzyme transport and metabolism]
- PN96_RS07965: DUF2878 domain-containing protein [Function unknown]
- PN96_RS07970: cyclopropane-fatty-acyl-phospholipid synthase family protein [Cell wall/membrane/envelope biogenesis]
- PN96_RS07975: DUF1365 family protein [Function unknown]
- PN96_RS07980: NAD(P)/FAD-dependent oxidoreductase [Function unknown]
- PN96_RS07985: SDR family oxidoreductase [Function unknown]
- PN96_RS07990: nuclear transport factor 2 family protein [Function unknown]
- PN96_RS11850: hypothetical protein
- PN96_RS15260: glutathione S-transferase family protein [Post-translational modification, protein turnover, and chaperones]
- dmeF (PN96_RS18050): CDF family Co(II)/Ni(II) efflux transporter DmeF [Inorganic ion transport and metabolism]
- PN96_RS18095: DUF3429 domain-containing protein [Function unknown]
- PN96_RS18100: glutathione peroxidase [Post-translational modification, protein turnover, and chaperones]
- PN96_RS20615: DUF4174 domain-containing protein [Function unknown]

Regulator: PhrR
Function: Light-dependent DNA repair
Category: Stress response
Overlap with the known regulon: precision 44%, recall 67%
